glycine N-methyltransferase deficiency
Danio rerio, Alliance of Genome Resources disease annotations

A hypermethioninemia characterized by autosomal recessive inheritance of persistent isolated hypermethioninemia without cystathionine beta-synthase deficiency, tyrosinemia type I, or liver disease that has material basis in homozygous or compound heterozygous mutation in the GNMT gene on chromosome 6p21.

Identifier: DOID:0111037
Synonyms: GNMT deficiency; GNMT-related condition; hypermethioninemia due to glycine N-methyltransferase deficiency; hypermethioninemia due to GNMT deficiency
Parent terms: is a hypermethioninemia
Evidence codes: IEA electronic annotation

Associated genes (1):
- gnmt (glycine N-methyltransferase): implicated via orthology, IEA based on GNMT (Hsa), Gnmt (Mmu)
